# intracellular receptor signaling pathway

Organism: Sus scrofa
Source: Gene Ontology annotations
Aspect: biological process
Evidence codes: IBA biological aspect of ancestor; IEA electronic annotation; ISS sequence or structural similarity

The series of molecular signals initiated by a ligand binding to a receptor located within a cell.

Genes annotated directly (1):
- AR (androgen receptor): involved in, ISS

Genes annotated directly: involved in, IEA (24):
AHR AHRR ARNT ESRRA HNF4A HNF4G NR1H3 NR2C1 NR2E1 NR2E3 NR2F1 NR2F2 NR2F6 NR4A1 NR4A2 NR4A3 NR5A1 NR5A2 NR6A1 POU5F1 RORA RORB RORC SREBF1

Genes annotated directly: involved in, IBA (9):
- NR1D1 (nuclear receptor subfamily 1 group D member 1)
- NR1D2 (nuclear receptor subfamily 1 group D member 2)
- NR1H2 (nuclear receptor subfamily 1 group H member 2)
- NR1H4 (nuclear receptor subfamily 1 group H member 4)
- NR1I2 (nuclear receptor subfamily 1 group I member 2)
- NR1I3 (nuclear receptor subfamily 1 group I member 3)
- PPARA (peroxisome proliferator activated receptor alpha)
- PPARD (peroxisome proliferator activated receptor delta)
- VDR (vitamin D receptor)

Further genes annotated to more specific terms (96):
ABHD2, ALOXE3, ALPK1, BECN1, C1orf116, CALCOCO1, CCDC92, CGAS, CLPB, DAXX, DDX3X, DDX41, DHX58, ESR1, ESR2, ESRRB, ESRRG, FAM120B, GPER1, HAVCR2, IFIH1, INAVA, IPO5, IRAK1, IRAK4,
IRF3, IRF5, KDM3A, KDM4C, LACC1, LOC102166523, MAVS, MED1, MYD88, NCOA1, NCOA3, NEDD4, NKX3-1, NLRP6, NR3C1, NR3C2, OAS1, OR51E2, OTULIN, PADI2, PAQR7, PAQR8, PDE3A, PDK3, PGR,
PHB1, PIK3AP1, PIM1, POU4F2, PPARG, PPARGC1B, PTF1A, RARA, RARB, RARG, RHOA, RIGI, RIPK2, RNF135, RNF34, RWDD1, RXRA, RXRB, RXRG, SAFB, SCGB2A2, SCIMP, SNW1, SRC, STING1,
TBK1, THRA, THRB, TIFA, TLR3, TLR7, TLR8, TLR9, TMF1, TNIP2, TRAF3IP3, TRAF6, TRIM25, TRIP4, UBE3A, UBR5, UNC93B1, XIAP, YWHAH, ZDHHC7, ZMIZ1

Identifier: GO:0030522
Synonyms: intracellular receptor mediated signaling pathway; intracellular receptor-mediated signaling pathway; intracellular receptor-mediated signalling pathway
Parent terms: is a intracellular signal transduction
Child terms with annotated genes: cytoplasmic pattern recognition receptor signaling pathway (43); nuclear receptor-mediated signaling pathway (61)
